Organism: Mus musculus
Source: CellMarker 2.0
Tissue: Embryonic stem cell
Condition: normal

Marker genes (2):
- Hand2 (heart and neural crest derivatives expressed 2): experiment (PMID 32076263)
- Gata6 (GATA binding protein 6): experiment (PMID 32076263)

Cell type: Heart cell, Embryonic stem cell
Papers: Single-cell and spatial transcriptomics reveal somitogenesis in gastruloids. Nature 2020 (PMID 32076263)
